# phagosome maturation (GO:0090382)

Organism: Caenorhabditis elegans
Source: WormEnrichr library GO Biological Process 2018
Set type: genes annotated to a Gene Ontology biological process

Genes (11):
- ccz-1 (Vacuolar fusion protein CCZ1 homolog)
- ced-1 (Cell death abnormality protein 1)
- dyn-1 (Dynamin)
- lst-4 (PX domain-containing protein;Sorting nexin lst-4)
- piki-1 (Phosphatidylinositol 3-kinase piki-1)
- rab-5 (small monomeric GTPase)
- sand-1 (Vacuolar fusion protein MON1 homolog)
- snx-1 (PX domain-containing protein)
- snx-6 (PX domain-containing protein;Sorting nexin/Vps5-like C-terminal domain-containing protein)
- unc-108 (Ras-related protein Rab-2)
- vps-34 (Phosphatidylinositol 3-kinase catalytic subunit type 3)
